Organism: Homo sapiens
Source: miEAA, NPInter mature

microRNAs (1):
hsa-miR-23b-3p

microRNA set: BBS12
